Organism: Macaca mulatta
Source: Gene Ontology annotations
Aspect: biological process
Evidence codes: IBA biological aspect of ancestor; IEA electronic annotation

Genes annotated directly (3):
- KIAA0319 (KIAA0319): involved in, IEA
- ZNF296 (zinc finger protein 296): involved in, IBA
- BCL11A (BCL11 transcription factor A): involved in, IBA

GO term: negative regulation of dendrite development
Any process that stops, prevents, or reduces the frequency, rate or extent of dendrite development.
Identifier: GO:2000171
Parent terms: is a negative regulation of neuron projection development; is a regulation of dendrite development; is a negative regulation of developmental process
Regulates: negatively regulates dendrite development
